Organism: Mus musculus
Source: MSigDB 2026.2.Mm, Mammalian Phenotype Ontology

Members (17):
Cers6, C1qtnf12, Plin3, Akt1, Acacb, Plin5, Mir22, C5ar2, Mfsd2a, Acot11, Rgs16, Mlxip, Plaat3, Arv1, Tbc1d1, Fmo5, Lclat1

Gene list: MP_INCREASED_FATTY_ACID_OXIDATION
increased rate or incidence of the process of removal of one or more electrons from a fatty acid, with or without the concomitant removal of a proton or protons, by reaction with an electron-accepting substance, by addition of oxygen or by removal of hydrogen
Exact source: MP:0014171
